# Patau syndrome

Organism: Homo sapiens
Source: Enrichr library Rare Diseases GeneRIF ARCHS4 Predictions
Set type: genes associated with a disease
Resource: https://www.ncbi.nlm.nih.gov/gene/about-generif

Genes (200):
TACC2, SYDE1, ERVW-1, MTMR4, COL5A2, AFF4, SERPINH1, CDH11, TRIM40, SETBP1, ZDBF2, PXDN, CBX5, RCOR2, ROBO1, LRP2, CSHL1, COBLL1, VGLL3, EBI3, POSTN, FERMT2, ADAMTS2, HSD17B1P1, ADAMTS12,
PAPPA, EXPH5, LOXL2, SH3TC2, ITGBL1, NFATC4, NECTIN3, LRP6, PSG4, RHOBTB1, PHLDB2, FBN2, FNDC3A, ADAMTS7, MIB1, MYH10, FZD3, MAN1A2, RP11-495P10.9, CALD1, ZFHX4, MRC2, MAP1B, RCN2, CYP19A1,
CKAP4, FKBP10, PSG8, PSG5, GS1-600G8.4, ISM2, ADAM12, SLC16A4, DAB2, GLDN, RAI14, CALU, AFDN, PIK3C2B, CDH2, LTBP2, PSG11, HSD3B1, STS, THSD7A, FBLN1, TRIO, CAPN6, COL5A1, EFS,
FBN1, GLI3, DDB1, ATP10D, DOCK1, PAGE4, FAM156A, ENDOU, ACVR2B, FNDC3B, COL1A1, FLT4, CYTH3, EPS8L1, CSH1, HSD17B1, ENAH, INHBA, CRIM1, MPDZ, SSC5D, LOXL1, ALPP, GPX8, SH3PXD2A,
BRWD1, GABRE, BMP1, EXOC6B, ADGRL2, ALDH1L2, GPR78, DACT2, CSH2, DPYSL4, PGF, FN1, FSTL1, ZNF618, COL1A2, SASH1, ANO2, ZFAT, CRYBG2, GULP1, PAPPA2, TENM4, CCSAP, DAPK1, RGPD1,
PSG3, ILDR2, ZNF462, DLG5, PLAC1, RASA1, CGB3, KIRREL1, COL4A2, CYP11A1, MMP11, MFAP5, RHOBTB3, TFPI2, NEK7, TRPV6, TUSC3, CGA, GRIP1, NAV1, PSG7, GLI2, PSG6, PTPRG, ZNF117,
MAN1C1, SLC2A11, AFAP1, JAM3, PCBP4, TENM3, STRA6, TET1, TIMP2, LVRN, PLEKHA6, LOX, CCDC80, SYNE2, ITGA11, CDYL2, CXCL6, FLT1, SEPTIN11, PLEKHA8, CLIC4, TEAD1, SVEP1, PSG9, SEMA3B,
PSG1, KMT2C, GH2, HEG1, SPARC, HTRA1, SPTLC3, LNPEP, SIGLEC6, PHIP, GLG1, AFF1, HSPD1P11, KISS1, PLOD2, CHSY1, CEMIP2, LAMC1, ADAMTS6, LIFR, MARCHF4, IGF2BP3, AMOTL1, FAM13A, WDFY3
